Disease: myofascial pain syndrome
Species: Danio rerio
Database: Alliance of Genome Resources disease annotations
Description: Muscular pain in numerous body regions that can be reproduced by pressure on TRIGGER POINTS, localized hardenings in skeletal muscle tissue. Pain is referred to a location distant from the trigger points. A prime example is the TEMPOROMANDIBULAR JOINT DYSFUNCTION SYNDROME.
Identifier: DOID:431
Synonyms: myofascial pain syndromes; Myofascial Trigger Point Pain
Parent terms: is a muscular disease; is a syndrome; is a myopathy
Evidence codes: IEA electronic annotation

Associated genes (2):
- ngfa (nerve growth factor a (beta polypeptide)): marker via orthology, IEA based on Ngf (Rno)
- ngfb (nerve growth factor b (beta polypeptide)): marker via orthology, IEA based on Ngf (Rno)
